Organism: Mus musculus
Source: miEAA, GO Annotations indirect mature

microRNAs (14):
- mmu-let-7b-5p
- mmu-miR-124-3p
- mmu-miR-142a-5p
- mmu-miR-17-5p
- mmu-miR-1971
- mmu-miR-1981-5p
- mmu-miR-19b-3p
- mmu-miR-24-3p
- mmu-miR-29a-3p
- mmu-miR-29b-3p
- mmu-miR-29c-3p
- mmu-miR-33-5p
- mmu-miR-340-5p
- mmu-miR-7b-5p

microRNA set: positive regulation of cholesterol biosynthetic process (GO:0045542)
